# congenital myasthenic syndrome 11

Organism: Homo sapiens
Source: Rat Genome Database disease ontology annotations
Evidence codes: IAGP association of genotype and phenotype; ISS sequence or structural similarity

A congenital myasthenic syndrome characterized by autosomal recessive inheritance of low amplitude of the miniature endplate potential and current resulting from deficiency of Acetylcholine Receptor (AChR) at the endplate that has material basis in homozygous or compound heterozygous mutation in the RAPSN gene on chromosome 11p11.

Genes annotated directly (1):
- RAPSN (receptor associated protein of the synapse): IAGP from ClinVar; IAGP from OMIM; IAGP from ClinVar PMID:11791205; 18 more

Identifier: DOID:0110675
Synonyms: CMS11; CMS1E; CMS IE; congenital myasthenic syndrome 11 associated with acetylcholine receptor deficiency; congenital myasthenic syndrome 1E; congenital myasthenic syndrome IE
Parent terms: is a autosomal recessive disease; is a congenital myasthenic syndrome; is a Congenital Myasthenic Syndrome, with Facial Dysmorphism, associated with Acetylcholine Receptor Deficiency
